Organism: Homo sapiens
Source: DSigDB
Evidence: PubChem bioassay activity

Targets (23):
- CFTR (CF transmembrane conductance regulator)
- EPAS1 (endothelial PAS domain protein 1)
- HIF1A (hypoxia inducible factor 1 subunit alpha)
- HTR5A (5-hydroxytryptamine receptor 5A)
- IDH1 (isocitrate dehydrogenase (NADP(+)) 1): Potency 2.0596 uM
- IL1B (interleukin 1 beta)
- ITGA4 (integrin subunit alpha 4)
- MC4R (melanocortin 4 receptor)
- MDM2 (MDM2 proto-oncogene)
- MDM4 (MDM4 regulator of p53)
- MITF (melanocyte inducing transcription factor)
- NCOA3 (nuclear receptor coactivator 3)
- NFE2L2 (NFE2 like bZIP transcription factor 2): Potency 0.4611 uM
- NR2F2 (nuclear receptor subfamily 2 group F member 2)
- NR5A1 (nuclear receptor subfamily 5 group A member 1)
- NR5A2 (nuclear receptor subfamily 5 group A member 2)
- OPRD1 (opioid receptor delta 1)
- OPRM1 (opioid receptor mu 1)
- PAX8 (paired box 8): AC50_uM 2.35 uM
- SMAD3 (SMAD family member 3): Potency 10.0 uM
- STK33 (serine/threonine kinase 33)
- TNFRSF10B (TNF receptor superfamily member 10b)
- TSHR (thyroid stimulating hormone receptor)

Compound: Digoxigenin
